# (Rac)-Hesperetin

Organism: Homo sapiens
Source: Probes & Drugs

Targets (9):
- SMN1 (survival of motor neuron 1, telomeric): biochemical pActivity 4.5
- MAPK14 (mitogen-activated protein kinase 14): biochemical pActivity 4.26
- TRPA1 (transient receptor potential cation channel subfamily A member 1): biochemical pActivity 8.57
- CYP3A4 (cytochrome P450 family 3 subfamily A member 4): biochemical pActivity 4.8
- HPGD (15-hydroxyprostaglandin dehydrogenase): biochemical pActivity 4.65
- MAPT (microtubule associated protein tau): biochemical pActivity 5.0
- FTL (ferritin light chain): biochemical pActivity 4.55
- CYP19A1 (cytochrome P450 family 19 subfamily A member 1): biochemical pActivity 5.48
- XDH (xanthine dehydrogenase): biochemical pActivity 6.08
